Organism: Drosophila melanogaster
Source: Alliance of Genome Resources curated wild-type expression

Genes expressed here (58):
- 18w (18 wheeler): (embryonic stage 13, RNA in situ) PMID:17512518
- Acadvl (Acyl-CoA dehydrogenase very long chain): (embryonic stage 13, RNA in situ); (embryonic stage 14, RNA in situ); 2 more
- AMPdeam (AMP deaminase): (embryonic stage 14, RNA in situ); (embryonic stage 16, RNA in situ); 2 more
- bark (bark beetle): (embryonic stage 14, RNA in situ); (embryonic stage 16, RNA in situ); 2 more
- bond (james bond): (embryonic stage 13, RNA in situ); (embryonic stage 16, RNA in situ); 2 more
- CG10359 (uncharacterized protein): (embryonic stage 16, RNA in situ); (embryonic stage 13, RNA in situ); 2 more
- CG11147 (uncharacterized protein): (embryonic stage 15, RNA in situ); (embryonic stage 16, RNA in situ); 2 more
- CG11200 (uncharacterized protein): (embryonic stage 16, RNA in situ); (embryonic stage 15, RNA in situ); 2 more
- CG11686 (uncharacterized protein): (embryonic stage 13, RNA in situ); (embryonic stage 14, RNA in situ); 2 more
- CG14356 (uncharacterized protein): (embryonic stage 15, RNA in situ); (embryonic stage 14, RNA in situ); 2 more
- CG17271 (uncharacterized protein): (embryonic stage 13, RNA in situ); (embryonic stage 14, RNA in situ); 2 more
- CG17646 (uncharacterized protein): (embryonic stage 13, RNA in situ); (embryonic stage 16, RNA in situ); 2 more
- CG18549 (uncharacterized protein): (embryonic stage 13, RNA in situ); (embryonic stage 16, RNA in situ); 2 more
- CG2157 (uncharacterized protein): (embryonic stage 14, RNA in situ); (embryonic stage 16, RNA in situ); 2 more
- CG31145 (uncharacterized protein): (embryonic stage 14, RNA in situ); (embryonic stage 15, RNA in situ); 2 more
- CG31871 (uncharacterized protein): (embryonic stage 15, RNA in situ); (embryonic stage 16, RNA in situ); 2 more
- CG32694 (uncharacterized protein): (embryonic stage 13, RNA in situ); (embryonic stage 14, RNA in situ); 2 more
- CG3777 (uncharacterized protein): (embryonic stage 14, RNA in situ); (embryonic stage 16, RNA in situ); 2 more
- CG43366 (uncharacterized protein): (embryonic stage 16, RNA in situ); (embryonic stage 13, RNA in situ); 2 more
- CG43394 (uncharacterized protein): (embryonic stage 13, RNA in situ); (embryonic stage 15, RNA in situ); 2 more
- CG4702 (uncharacterized protein): (embryonic stage 16, RNA in situ); (embryonic stage 15, RNA in situ); 2 more
- CG6055 (uncharacterized protein): (embryonic stage 15, RNA in situ); (embryonic stage 16, RNA in situ); 2 more
- CG6847 (uncharacterized protein): (embryonic stage 16, RNA in situ); (embryonic stage 13, RNA in situ); 2 more
- CG7179 (uncharacterized protein): (embryonic stage 16, RNA in situ); (embryonic stage 14, RNA in situ); 2 more
- CG8630 (uncharacterized protein): (embryonic stage 14, RNA in situ); (embryonic stage 15, RNA in situ); 2 more
- Cht10 (Chitinase 10): (embryonic stage 14, RNA in situ); (embryonic stage 16, RNA in situ); 2 more
- Cpr49Ae (Cuticular protein 49Ae): (embryonic stage 16, RNA in situ); (embryonic stage 13, RNA in situ); 2 more
- Cpr73D (Cuticular protein 73D): (embryonic stage 16, RNA in situ); (embryonic stage 13, RNA in situ); 2 more
- D (Dichaete): (embryonic stage 14, RNA in situ); (embryonic stage 15, RNA in situ); 2 more
- Fatp2 (Fatty acid transport protein 2): (embryonic stage 15, RNA in situ); (embryonic stage 16, RNA in situ); 2 more
- Gasp (gasp): (embryonic stage 14, RNA in situ); (embryonic stage 16, RNA in situ); 2 more
- Gld (Glucose dehydrogenase): (embryonic stage 13, RNA in situ); (embryonic stage 16, RNA in situ); 2 more
- grass (Gram-positive Specific Serine protease): (embryonic stage 15, RNA in situ); (embryonic stage 13, RNA in situ); 2 more
- Grp170 (Grp170 co-chaperone): (embryonic stage 16, RNA in situ); (embryonic stage 13, RNA in situ); 2 more
- Hsdl2 (Hydroxysteroid dehydrogenase like 2): (embryonic stage 14, RNA in situ); (embryonic stage 16, RNA in situ); 2 more
- ImpE2 (Ecdysone-inducible gene E2): (embryonic stage 16, RNA in situ); (embryonic stage 14, RNA in situ); 2 more
- Jhbp2 (Juvenile hormone binding protein 2): (embryonic stage 14, RNA in situ); (embryonic stage 13, RNA in situ); 2 more
- Kal1 (Kallmann syndrome 1): (embryonic stage 15, RNA in situ) PMID:15533820
- mey (morpheyus): (embryonic stage 14, RNA in situ); (embryonic stage 16, RNA in situ); 2 more
- Mmp1 (Matrix metalloproteinase 1): (embryonic stage 16, RNA in situ); (embryonic stage 15, RNA in situ); 2 more
- Myc (Myc): (embryonic stage 13, RNA in situ); (embryonic stage 16, RNA in situ); 2 more
- odd (odd skipped): (embryonic stage 16, immunohistochemistry) PMID:10960790
- Osi14 (Osiris 14): (embryonic stage 13, RNA in situ); (embryonic stage 14, RNA in situ); 2 more
- Osi20 (Osiris 20): (embryonic stage 13, RNA in situ); (embryonic stage 14, RNA in situ); 2 more
- Osi9 (Osiris 9): (embryonic stage 15, RNA in situ); (embryonic stage 16, RNA in situ); 2 more
- Pvf2 (PDGF- and VEGF-related factor 2): (embryonic stage 15, RNA in situ); (embryonic stage 14, RNA in situ); 2 more
- Ser (Serrate): (embryonic stage 15, in situ reporter) PMID:9716725; (embryonic stage 15, immunohistochemistry) PMID:9716725
- serp (serpentine): (embryonic stage 13, RNA in situ); (embryonic stage 14, RNA in situ); 2 more
- shg (shotgun): (embryonic stage 16, RNA in situ); (embryonic stage 14, RNA in situ); 2 more
- sick (sickie): (embryonic stage 14, RNA in situ); (embryonic stage 13, RNA in situ); 2 more
- sit (stuck in traffic): (embryonic stage 14, RNA in situ); (embryonic stage 15, RNA in situ); 2 more
- slif (slimfast): (embryonic stage 13, RNA in situ); (embryonic stage 16, RNA in situ); 2 more
- Spn43Aa (Serpin 43Aa): (embryonic stage 16, RNA in situ); (embryonic stage 14, RNA in situ); 2 more
- Swim (Secreted Wg-interacting molecule): (embryonic stage 16, RNA in situ); (embryonic stage 14, RNA in situ); 2 more
- ThrRS (Threonyl-tRNA synthetase): (embryonic stage 14, RNA in situ); (embryonic stage 13, RNA in situ); 2 more
- trh (trachealess): (embryonic stage 16, RNA in situ); (embryonic stage 13, RNA in situ); 3 more
- Tsp74F (Tetraspanin 74F): (embryonic stage 13, RNA in situ); (embryonic stage 16, RNA in situ); 2 more
- WASp (WASp): (embryonic stage 14, RNA in situ); (embryonic stage 15, RNA in situ); 2 more

Structure: embryonic salivary gland duct
Embryonic precursor to the larval salivary gland duct. It is part of the presumptive embryonic salivary gland.
Identifier: FBbt:00005622
Parent terms: is a multicellular structure; part of presumptive embryonic salivary gland
